ibudilast
Homo sapiens, DrugCentral

Targets (4):
- PDE4B (phosphodiesterase 4B): pIC50 7.19; enzyme
- PDE4C (phosphodiesterase 4C): pIC50 6.62; enzyme
- PDE4D (phosphodiesterase 4D): pIC50 6.78; enzyme
- PDE4A (phosphodiesterase 4A): pIC50 7.27; enzyme
